Organism: Homo sapiens
Source: DisGeNET, all sources
Class: Disease or Syndrome

Score 0.1 to 0.3 (2):
- TNF (tumor necrosis factor)
- TNFRSF1A (TNF receptor superfamily member 1A)

Score below 0.1, mostly text-mined (41):
TNFRSF11B, IL1B, BTF3P11, IL1A, IL4, TNFSF11, CALCA, P2RX7, SPP1, SMIM10L2A, SMIM10L2B, ARG1, BCL2, BMP2, CALCR, CHRNA4, CSF2, GH1, HMGB1, IRF8, IFNG, IL1RN, IL6, IL10, KRT14,
MT-CO1, MT-CO2, OPRM1, PTGS1, PTGS2, S100A7, TNFRSF11A, HEBP1, ADA2, FAM20A, SLURP1, DANCR, NLN, OPN4, ARLN, MTCO2P12

Disease: Root Resorption
UMLS: C0035851
